Blood Coagulation Disorders
Homo sapiens, Enrichr library DisGeNET

Set type: genes associated with a disease
Resource: https://www.disgenet.org

Genes (170):
A2ML1, AAVS1, ABCA1, ABCB11, ABCC6, ABO, ACD, ACTN1, ACVRL1, AK3, AKR1D1, ALB, ALG2, AMACR, ANGPT2, ANKRD26, ANO1, ANO10, ANO5, ANO6, ANXA2, APOE, APOH, B4GALT1, BCS1L,
BRAF, BTK, CD36, CLDN11, COG4, COL4A1, COL4A2, COX8A, CPB2, CTC1, CTSG, CYP7B1, DDOST, DKC1, DOLK, ENG, ENPP2, F10, F11, F12, F13A1, F2, F2R, F2RL3, F3,
F5, F7, F8, F9, FAH, FAM110A, FLI1, FLNA, GAS6, GATA1, GFI1B, GGCX, GNAQ, GP1BA, GP6, GP9, GPT, GSN, HIF1A, HMOX1, HNF4A, HOXD13, HPS1, HPS4, HPSE,
HSD3B7, IFNA1, IFNA13, IFNA2, IFNL4, IL1A, IL1B, ITGA2B, ITGB3, JAK2, KAT6B, KLK3, KMT2A, KRAS, LARS1, LMAN1, LPA, LYST, LZTR1, MATN1, MCFD2, MFAP2, MIR106A, MIR122, MIR197,
MMD, MMP8, MMRN1, MPI, MTHFR, MYH9, NBEAL2, NHP2, NOP10, NRAS, ORAI1, P2RY1, P2RY12, PARN, PAWR, PC, PCID2, PLA2G4A, PLAT, PLAU, PLB1, PLG, PML, PRB2, PRH1,
PRH2, PTCRA, PTPN11, PTPRJ, PWAR4, RAF1, RARA, RASA2, RBM8A, RFT1, RIT1, RRAS, RTEL1, RYR1, SEMA6A, SERAC1, SERPINA1, SERPINA3, SERPINC1, SERPINE1, SERPINF2, SH2B2, SOS1, SOS2, STIM1,
STXBP2, TAM, TBXA2R, TEK, TERC, TERT, TFAM, TFPI, THBD, THPO, TINF2, TLR4, TRMU, USB1, VIPAS39, VKORC1, VPS33B, VWF, WRAP53, ZNF160
